# xeroderma pigmentosum group C

Organism: Danio rerio
Source: Alliance of Genome Resources disease annotations
Evidence codes: IEA electronic annotation

A xeroderma pigmentosum characterized by increased propensity to develop malignant melanoma that has material basis in mutation in the XPC gene on chromosome 3p25.

Associated genes (1):
- xpc (xeroderma pigmentosum, complementation group C): implicated via orthology, IEA based on XPC (Hsa)

Identifier: DOID:0110844
Synonyms: Xeroderma Pigmentosum, Complementation Group C; xeroderma pigmentosum III; XP3; XPC; XPCC; XP group C
Parent terms: is a xeroderma pigmentosum
